Myelodysplasia
Homo sapiens, Harmonizome dataset DisGeNET Gene-Phenotype Associations

Link: https://www.disgenet.org/browser/0/1/0/C1963099
Set type: phenotype
Association: gene-phenotype associations curated from genetic association studies
Measurement: genetic association by data aggregation from genome-wide association and other genetic association studies

Genes (67):
ASXL1, GFI1, BUB3, GFI1B, BUB1B, SRP54, TP53, SMARCD2, SH2B3, DKC1, SBDS, FANCF, BRIP1, ERCC4, RAD51C, FANCG, PALB2, LIG4, SLX4, RFWD3, UBE2T, RUNX1, FANCE, XRCC2, CALR,
RAF1, ATRX, BRCA2, SRSF2, PTPN11, RAD51, CEP57, MAD2L2, RPS14, EFL1, BRAF, TCIRG1, RECQL4, PIGA, SF3B1, FANCM, FANCC, RPS19, FANCL, JAK2, SRP72, DNAJC21, FANCD2, NBEAL2, FANCB,
FANCI, BUB1, HAX1, BRCA1, GATA2, NAGS, MPL, TERT, TINF2, GINS1, DDX41, KIT, TRIP13, FANCA, THPO, TET2, ELANE
